Organism: Homo sapiens
Source: Alliance of Genome Resources disease annotations
Evidence codes: IAGP association of genotype and phenotype; IEA electronic annotation

Associated genes (2):
- CASQ2 (calsequestrin 2): marker via orthology, IEA based on Casq2 (Rno)
- ELN (elastin): implicated via orthology, IEA based on Eln (Mmu) | implicated, IAGP PMID:8132745; IAGP

Further genes annotated to more specific terms (24):
DNAJC30, CLIP2, LAT2, RFC5, EIF4H, NSUN5P2, FKBP6, FZD3, FZD9, NSUN5, NSUN5P1, NCF1, NOP2, LOX, LIMK2, BUD23, DLG4, LIMK1, SRC, GTF2I, GTF2IRD1, RCC1L, RFC2, BAZ1B

Disease: supravalvular aortic stenosis
An aortic valve stenosis that is characterized by a narrowing of the section of the aorta just above the valve that connects the aorta to the heart.
Identifier: DOID:1929
Synonyms: aortic supravalvular stenoses; supravalvar aortic stenosis; supra-valvular aortic stenosis; SVAS
Parent terms: is a aortic valve stenosis
Child terms with annotated genes: Williams-Beuren syndrome (25)
